Organism: Mus musculus
Source: miEAA, GO Annotations indirect mature

microRNAs (50):
- mmu-miR-135a-5p
- mmu-miR-297b-3p
- mmu-miR-20a-5p
- mmu-miR-449a-5p
- mmu-miR-301b-3p
- mmu-miR-124-3p
- mmu-miR-709
- mmu-miR-329-3p
- mmu-miR-449b
- mmu-miR-330-5p
- mmu-miR-425-5p
- mmu-miR-546
- mmu-miR-466n-3p
- mmu-miR-669f-3p
- mmu-miR-1946a
- mmu-miR-129-1-3p
- mmu-miR-204-5p
- mmu-miR-200b-3p
- mmu-miR-466i-3p
- mmu-miR-101a-3p
- mmu-miR-669m-3p
- mmu-miR-466e-3p
- mmu-miR-122-5p
- mmu-miR-1a-3p
- mmu-miR-106a-5p
- mmu-miR-466a-3p
- mmu-miR-449c-5p
- mmu-miR-15a-5p
- mmu-miR-495-3p
- mmu-miR-362-3p
- mmu-miR-466d-3p
- mmu-miR-5101
- mmu-miR-101b-3p
- mmu-miR-340-5p
- mmu-miR-467g
- mmu-miR-34c-5p
- mmu-miR-298-5p
- mmu-miR-181a-5p
- mmu-miR-17-5p
- mmu-miR-541-5p
- mmu-miR-34a-5p
- mmu-miR-133a-3p
- mmu-miR-34b-5p
- mmu-miR-363-5p
- mmu-miR-1192
- mmu-miR-136-5p
- mmu-miR-144-3p
- mmu-miR-129-2-3p
- mmu-miR-16-5p
- mmu-miR-1946b

microRNA set: spindle midzone (GO:0051233)
